Peeling Skin Syndrome
Homo sapiens, Enrichr library GeDiPNet 2023

Set type: genes associated with a disease
Resource: http://gedipnet.bicnirrh.res.in/

Genes (9):
CHST8, CDSN, PHF21A, FLG2, CCDST, PSORS1C1, HMSD, TGM5, SERPINB8
